Disease: Gorham's disease
Species: Homo sapiens
Database: Rat Genome Database disease ontology annotations
Description: A syndrome that is characterized by bone loss (osteolysis) which is often associated with swelling or abnormal blood vessel growth (angiomatous proliferation). Bone loss can occur in just one bone or spread to soft tissue and adjacent bones.
Identifier: DOID:4837
Synonyms: diffuse cystic angiomatosis of bone; disappearing bone disease; essential osteolyses; essential osteolysis; Gorham Disease; Gorham-Stout Disease
Parent terms: is a bone development disease; is a syndrome; is a Osteolysis
Evidence codes: IAGP association of genotype and phenotype

Genes annotated directly (1):
- LEMD3 (LEM domain containing 3): IAGP from ClinVar PMID:25741868
